# outer CP in rostral perirhinal cortex

Organism: Homo sapiens
Source: Harmonizome dataset Allen Brain Atlas Prenatal Human Brain Tissue Gene Expression Profiles
Set type: tissue
Association: gene-tissue associations by differential expression of gene across tissues
Measurement: gene expression by microarray

High expression (766):
ANKRD28, LOC729722, OR9G4, PRM2, ZNF443, VENTX, HAX1, PRRG2, CASS4, OXSM, SS18L2, OXCT2, SPACA7, VPS29, RPS21, SMG1P2, SNX4, DYM, CPA3, MAML3, SMG1P5, ELK1, KRT9, ZNF594, TIMM17B,
ARHGAP10, CSH2, UCHL3, AKAP11, PYDC1, DEFB135, VMP1, TRAK1, TNFRSF10B, TRIM13, EIF1B, CELF5, RGL1, ZNF345, FBXO4, GNL3, NAA11, TEN1, STK31, DEDD2, ARL9, CBY2, ZDHHC13, RPL34-DT, RNF103,
TRPV6, OR6K6, TMEM240, CHLSN, GTPBP10, TECTB, SH3RF3-AS1, FAM110C, CUTALP, SPRY1, YPEL1, ZNF416, OR5T3, COPS2, OR51T1, SCNN1G, ARMC12, MUC21, CBLN4, KCNU1, ZNF624, ST3GAL6, ZNF702P, NDUFS5, DSEL,
MIAT, LONRF1, TNKS2, PSCA, GLYATL3, FST, SERPINB13, CCDC122, LINC00474, KBTBD6, MEPE, SLC2A3P1, LIN7C, UQCRQ, TRPS1, TMEM183A, TMEM101, PAM16, PFN3, DMAC2L, TAF7L, OCIAD2, PUS7L, PFDN4, CHRNA10,
TRAPPC2, ZNF121, NKRF, ZNF302, IL21, KRTAP20-2, KLC2, SLC35B4, THNSL1, CARD18, DUSP28, TSTD1, LINC00239, ZNF551, LINC01521, TTTY21, AMMECR1L, RAB24, TBK1, DEGS1, HYLS1, ZNF706, ST20, DDX20, OTUD7A,
ARMC10P1, ACP4, LIMD2, FBXO28, OCM2, ACTL10, NDUFS5P7, LINS1, ANKRD2, RAP2A, ALKAL2, XTBD1, NUDT2, LOC100130357, KLHL13, PSMG4, TRIAP1, FAM174C, MED21, CAPZA3, LAMP3, HAPLN2, RHOQP3, LOC389199, CDK5R1,
KICS2, LSM10, RBX1, CCDC78, ZNF440, SLC25A26, FKTN, MRPL32, FBXO33, CATSPERT, APOBEC3A, ERVMER34-1, TBC1D26, LOC731157, BID, SI, HSF2, ZNF596, KRTAP21-2, TTTY22, KCTD2, ODF4, C1QL3, PTCH2, ZNF613,
TDRD7, TRANK1, SNX22, ZDBF2, CDKN2AIP, CACFD1, GNPTAB, COMMD6, PRDM10-DT, WASHC3, ZMAT2, CLUHP3, PNLDC1, EXOSC4, STARD3NL, HSD17B1, DYNLT2B, NDUFS5P2, NRIP2, C12orf42, MICAL3, TEX36-AS1, EIF3H, HSFY1, CD8A,
NIPAL4, OR52N2, ZNF132, DCP2, PPP4R1L, DHH, CCNB1IP1, MRPS21, SLC6A15, SDHAF1, OR4D9, SIGLEC12, S100A14, TXLNGY, PJVK, MRPL15, CCP110, ST6GAL2, SRP19, ZNF768, IAH1, CPA6, GDF9, CSF1, AKAP14,
HTR3D, PPA1, MRO, SLC35A1, RLIG1, ETV2, C19orf73, STK16, DEPTOR, PTRH2, ARMC10, DNAJC14, PSTK, ZNF552, C12orf57, UTP4, CAMLG, ZNF766, TNFSF11, TMEM81, KBTBD8, MAP7, ZDHHC18, MRPL40, KANK2,
LYPLA2, PCED1A, GNPNAT1, POLE4, POU2F3, TMEM250, IGSF3, EPHX4, TNFSF18, WDR86, PPOX, DHX34, UBE2E3, PSMA6, ZPR1, SHOC2, AXIN1, BCAR4, PAQR3, QSOX1, COMMD3, C6orf141, SLITRK4, RAP2B, BATF3,
C15orf61, LTA, SLC16A8, LOC283588, LOC284242, PFDN2, GATB, KRT19, RPL17, AARD, DPYD, INSL5, ZNF33B, EPHA3, ZNF630, EYS, HOXA9, MET, FGF13, RNF17, ADAMTS20, ZBTB12, DUOX2, CYP2R1, CHMP5,
ORC4, OXSR1, NPM3, H2AC25, CNKSR2, THBS1, C5orf24, ZNF781, FBXW10, FRAT2, UBTFL1, NAB2, ANXA8, G3BP2, OSBPL8, EEF1E1, MRPL3, MBD4, POLR1F, DERL1, DPH2, TMED3, IL4, ZBTB20-AS1, PUS1,
ARV1, PDCD2, CCNQ, POTEA, MIR137HG, SLC46A1, ZUP1, NABP1, CSKMT, ABITRAM, HSF4, OR5AC2, XCL2, MTERF1, GRM1, LOC728739, NPSR1, TMSB4Y, AKT3, TRAM1L1, MRPS23, IQCB1, NCBP2AS2, NUDCD1, KDF1,
EARS2, BTF3L4, LOC391322, OR5D16, ZXDA, SORL1, MYCL, RIPK4, KATNBL1, RHOU, CNTFR-AS1, MT4, GPRC5C, CDHR3, ERCC4, ZNF611, LOC646999, COA7, SF3B6, MRPL45, IQCJ, CFAP157, HDHD5, KLHL35, COMMD8,
RPF1, BLID, DEFB130A, ZHX1, HS6ST3, RPSAP52, BCL2, LGALS8-AS1, NOP16, RPP38, MRPL36, RMDN2, ORMDL1, STARD8, CYP4Z2P, LOC389705, NUDT11, ACADL, THEM6, ALPL, PID1, ATP5MJ, SMIM11, VAPB, SRRD,
TAF1L, ARMCX5, DIMT1, LMOD3, ANKRD50, SPESP1, SENP5, VENTXP1, TMEM38B, RGS20, SUB1, ANKRD52, GNA13, KLHDC3, FBXL5, CACNA1A, G2E3, PLG, ZNF565, OR6K3, PDE5A, C8orf48, CDH16, ZSCAN4, CDK20,
CYP19A1, NELFB, TAFA2, TRMT10C, SLC25A17, EPHA2, PDP1, APAF1, DNAJC19, ZNF214, GABRA5, USP9Y, TBC1D4, ZFP1, C3orf49, TMPRSS6, LOC442517, EPHA6, CNRIP1, CCNQP1, MMGT1, IFNGR2, RARS1, ZDHHC21, TMEM268,
IFIT5, DDX50, OLA1, NORAD, RTN4IP1, PISD, LPAR3, NKAPD1, MRPS18C, TINAGL1, EGLN2, NRDC, BIVM, RAB39B, ZBTB35, UAP1, RIOX1, C2orf69, CATSPERQ, THAP2, CCNC, KLHL8, MYRIP, C7orf25, HTR7,
SH3BGRL2, SH2D7, RNASE9, EDEM3, ZNF586, TCEAL1, PRKG2, TXNDC9, KRABD4, KRT17, RSPH10B, ATXN7L3B, ZNF517, ZBTB18, F11R, OR11H6, ZFP69, TAFA1, KLHL40, INTS13, CCZ1B, SIAH2, H1-8, GART, ZNF30,
VSTM5, B4GALT5, ZNF354B, ZNF525, CELF6, PITX1, PLAAT5, RAB40AL, MAGEB2, MOB1B, DMP1, KCTD13, BTN3A1, ZBTB21, PDIK1L, MST1, RTCA, SAYSD1, NT5DC3, TRMT1, ZNF460, XKR8, CRK, AP4S1, SNHG7,
ZNF217, MAGEB3, LOC100134173, TFAP2D, PRKRA, FAM241A, IGFBP4, ST20-AS1, ZKSCAN7, ANKRD30BP2, COX16, NRIP1, GATA5, BAALC-AS2, ZNRF2P1, PDZD4, ETF1, ZNF184, C2CD4D, TAS2R8, RABL3, SLC9A5, SNHG17, CCDC126, MTFP1,
EXOC4, IFT20, ZNF32, PPIL6, SLC25A21-AS1, IQCF5, USP37, HMGA1, PET100, HDGFL1, AREG, KCTD10, STC1, TTC5, CYP2W1, YWHAH-AS1, RUFY4, ZBED8L, FOXQ1, CDC40, ZNF546, PTER, EXOC3-AS1, COX8C, MYO19,
ATP5F1C, MST1P2, EXOC3L1, DUSP2, REG3G, PPP1R3F, PWWP3B, BRDT, ELAC1, LINC01011, AFMID, RERGL, ASB11, FAM131A, BORCS6, CD2, CHCHD1, IFNG, TTC33, DSPP, C18ORF21, RHBG, CASZ1, GABRB3, CST7,
PRAME, POP5, LDB3, CEACAM6, PLEKHA3, NSUN6, ASIP, MGAT4C, KGD4, ZNF320, ZNF793, RSAD2, MRPS7, SPIN2A, CLASP2, TEX46, LINC00608, RNF19B, FAU, NEBL, MYO1D, MYCN, DCUN1D5, RAB29, CAGE1,
LOC126170, UQCC6, NADK, HENMT1, ABCC10, STXBP2, FBXW12, RICTOR, ZPBP2, PHF13, IZUMO1, SPHKAP, ZC3HAV1L, GPR88, ASCL2, SLCO4A1, RRP9, CAPZA2, XCL1, HELQ, TFB2M, ADAMTS17, ENTR1P2, QPCTL, TEX12,
FBXO47, ENC1, POLR2K, PNO1, SPANXN3, RAB5B, PSMD9, ZNF415, NEK8, TRAPPC2B, LINC01260, SLC2A14, PRKCZ, SPRR3, PEX1, P2RX1, ARPC3, FAM219B, TRIM17, RNASE10, RPP25, CD36, CYP2D6, FAM78B, ZNF583,
CALB1, CSN3, OR4D5, GPAM, ARL16, LOXHD1, NUDT4, PDE1A, PHOSPHO2, F12, PTRH1, GJA10, GAMT, AP1S1, LOC100133211, CD24, PHLPP2, LOC729683, FBXO11, ENTR1, IFT70A, ZNF2, IDS, VCF2, NIF3L1,
BLOC1S1, ABCE1, ZNF79, KRTAP27-1, PIK3C2G, HTATIP2, METTL16, MTNAP1, GAST, ZNF271P, PQBP1, TRAPPC5, INSC, GRAP2, ZNF593, BBS7, ARFIP2, NIPSNAP3B, PSG9, PGPEP1L, LOC90834, SLC10A5, BCL6, SPANXN4, FRG2,
RRAS2, ACVR2A, TCF21, ASNSD1, CAMK2D, BTBD9, EMC6, LOC440934, UNC45B, LOC388955, BOLA2, PMS2P9, SIGLEC1, KDM4C, TMEM89, IKZF5, TNS4, FSIP1, NDUFAF2, E2F3, XKR9, PAGE4, RPL23AP64, RBM24, TRAF4,
TIGD1, FABP1, KCTD18, SLC51B, MRPS35, TACSTD2, RNF138, PLXNC1, SEC62, RPSA, CDC42EP3, NT5C3B, HMX1, ITGB7, ZFP2, PRR5-ARHGAP8

Low expression (590):
DOCK6, MAPKAPK3, SLC16A3, ANKHD1-EIF4EBP3, TPP1, LOC341378, MCC, ESAM, VWA1, ZEB1, A2M, WWC3, RHBDF2, TRIM22, ZBTB16, CD248, POU6F2, PKP4, CAVIN2, ATP1B2, TSHZ1, ARHGDIB, DDR2, SCAMP4, INPP5D,
ASAP3, RRBP1, DENND5B, ZDHHC22, TRPM4, IWS1, APBB1IP, TMEM45B, PGM1, TMT1A, SERPINH1, FES, ZC3H13, IFITM2, GIMAP7, CETP, ZNF22-AS1, EHD2, SORBS3, ZNF114, PLEKHF1, COL6A1, HSPA1A, UNC5B, HPGDS,
LUZP1, ARHGAP25, MCCC2, WDFY4, FPR1, ALDH9A1, BAIAP2L2, SYT15, FAM114A1, AFAP1L1, RASSF10, MAOA, FXYD5, NFIA, TM4SF18, MCAM, TMBIM1, MYLK2, ACAN, LOC643441, IFITM4P, BCL6B, NBPF10, AP1B1, TSPAN9,
LAMP1, ABCC9, ING5, NAGA, MARCHF3, PLEC, PECAM1, RBM17, TREX1, GFAP, NGLY1, PLXNB1, SMAD9, ADORA2A, PLAAT4, SPRY4, BTG2, SLCO2B1, ZNF438, NBPF11, DLC1, HSPA12B, DIPK2B, HSPA1B, NEXN,
LCP2, LTC4S, CDH6, P2RX6, SLC2A1, GALNT14, RGMA, ALOX5, TIE1, TOR1AIP1, DIO2, F2RL2, SLC22A1, LOC100131170, PNKD, TGFBI, TIMP2, JAK1, TMEM204, IFITM1, AK4, COBLL1, PROX1, BAG3, ADM,
LOC100288798, HPR, ADCY4, ODF2, APLNR, VWF, CSPG4, MYO1E, KLRC4, LPAR5, COL18A1, PTAFR, CYREN, COL1A2, GPC3, SCUBE2, DENND2B, FYB1, IRF2BP2, NBPF8, CHD7, NKX6-2, IGFBP7, APOL3, TMBIM6,
ECM1, CRIPTO, CSF1R, CD81, COPB2, OLFML3, PDLIM2, HAPLN4, TSPAN33, GIMAP8, CRYAA, ZFP36L2, ADRB2, SMOC1, SLC7A11, ELAVL1, COPZ2, KAT6B, FBLN2, CD109, PROCR, LAMB2, PCBP3, CD53, NUBP1,
CD74, ACTN3, SIGLEC8, RGS5, CYP2S1, ENTPD1, TLE2, KIT, NPRL3, CPT2, KCTD1, SPATA6, KHSRP, SYCN, HES1, DOCK8, FN1, ARHGEF6, FGF1, PCBD1, ADGRA2, HLA-L, SASH3, FOXL2, TBC1D16,
MROH7, LAIR1, DHTKD1, DDX19A, CAST, ECE1, CD33, PLEKHH2, SUGT1, ACSM5, HTRA1, CHD4, CASP9, SGSH, SLC40A1, MYO10, C1QB, CH25H, SOX7, NID1, GSTM2P1, IFI30, PLOD3, MYOF, PLCB4,
LOC392264, SRSF4, CX3CR1, ITGB2, BCAN, CYYR1, TCF7L1, PLTP, DIDO1, CNOT11, RXRA, IGSF9B, C3, TRPV2, BBS1, GNL3L, WASF2, HSD17B14, EFCAB14, MX1, CEP112, MFAP2, KCNQ1, IRF2, DR1,
DHRS4L1, ZFHX3, BACE2, FOXC1, PLEKHA4, PLIN3, EVI2A, ACTMAP, CAPZB, HMBOX1, SLC38A3, NLRC4, ITIH5, STAT5A, FOXS1, CA2, INPP4A, C1QA, ALDH6A1, ADORA3, ANGPTL4, RAB5A, MYBPC2, HAPLN3, KCNE3,
TAF3, CDK11B, ITPR3, ITPKB, TEAD1, TTC12, EIF1, IGFLR1, MGST2, GTF2I, P2RY12, STARD13, PCDH12, GRIN3B, CBX4, ADAP2, NOD2, GNG4, RRAS, APOL6, COL16A1, GIMAP4, MTMR10, XYLT2, IK,
SPSB4, PITPNC1, PLEK, CCR1, ACTN4, MACROH2A2, LINC02870, LOC100128239, PDGFB, ARFGEF2, FSTL1, OR6Q1, OS9, EPHB2, PLIN5, APLN, SYAP1, GNG7, PDIA3P1, KLRC3, GPR146, CXXC5, IRF9, CASC3, CRIPTO3,
TCEA3, VSIG4, PLAAT3, GAPVD1, PTPN6, THSD7B, EBF1, CCNJL, ICAM1, SCAMP2, SERTAD1, BST2, ARSL, MSN, P2RX7, IRAK1, NSRP1, PITPNB, STYXL2, BRD10, PPP1R3G, WFIKKN1, CLSTN2, CYTH4, ROBO4,
SALL2, S100A11, RAB9A, ZNF385D, EPS15L1, TMEM45A, FLJ16124, USP11, MINDY1, CTAGE10P, IL4R, SLC7A7, ADGRF5, NFATC1, TIMP1, BAMBI, NFKB1, TEK, ZNF827, PLCD1, FOLR2, ADA, SF3A1, MYOM1, LAMC3,
ADAMTS4, TGFBR2, VEPH1, CD44, MICA, ARHGAP12, HMOX1, GALP, CMTM2, CRYAB, PXK, GSN, EPB41L2, LAT2, FAF1, FGR, SLC16A12, SF3B2, CACNG1, LY86, FBXO10, GIMAP1, CTSZ, SDK2, NXPH3,
CD40, NCSTN, LAMA2, CDC14C, FETUB, KRT10, SLC9A1, CMTM3, SELENBP1, ZBTB7B, GOLM1, CAVIN1, GATD1, TBC1D1, GINM1, SEPTIN8, CSTB, RAX, ACVRL1, RBM19, PLEKHB1, CSMD2, TSHZ2, MYLK, FCGRT,
ENG, HIGD2A, SORCS2, NECTIN2, RAC2, ARHGAP26, OLFML2A, LMCD1, DPEP1, CARD6, DECR1, RGCC, STAC2, DNMBP, GPATCH8, FXYD1, HNRNPUL1, H2AC19, LOC100288860, LRRC32, CFLAR, CD99, FAM86C2P, ZBTB40, CDC14B,
PRKD2, SLC3A2, KCNJ8, RGN, C1orf162, TFG, MAT2B, PARD3, PMP22, ICAM2, C2CD4B, EPHB3, PTGDR2, CASKIN2, PSMB8, USHBP1, FOXF2, SIPA1L2, GIMAP6, SLC39A9, CCND1, SH3TC1, TMC6, ZNF106, SPECC1,
RBPMS2, FBXO7, CNKSR3, ZFP36, COX14, SPACA5, LYN, DHRS4-AS1, MOG, KIAA1671, CST5, VEGFC, ARHGEF16, IQSEC1, GADD45B, PRMT2IP, TLE6, LRIG1, KIAA1958, XPNPEP2, LAPTM5, OCLN, HCAR1, RGS1, NFE2L1,
WIPI1, LOC644422, STEAP3, IL32, LSMEM1, RBM22, DPF3, ZIC2, MYL4, SNED1, ST6GALNAC1, YBX3, CYP27A1, HLA-E, TCIRG1, GSTM4, RNASE1, PLAU, CYB5R3, VIT, TPCN1, EIF5B, NPC2, ADGRG1, SSH3,
NBPF3, CROCCP3, SULF2, CCM2L, GSDMD, TAP1, OLR1, APLP2, RASGRP3, PLCG2, GNA12, FYCO1, PDIA3, PZP, PRPH, TAMALIN, MED11, SLC12A7, VSIG2, SQOR, GBE1, CGNL1, MERTK, SERPINF1, JCAD,
SLC15A3, ANKRD35, SLC15A2, CFAP126, CXCL16, MEIS3P1, TGM2, ITM2A, IGSF6, ELOVL1, RIT1, NOTCH3, ACSF2, CTSC, FOXD4L4, KCNJ2, RARRES2, LOC100507530, TNFRSF12A, CD9, ZNF367, PEAR1, CLSTN1, CTSH, RADX,
UFSP2, NUP43, RDX, ALDOA, ANXA5, EPB41L4A, GTF3C6, HSD17B6, SLC31A1, RGS10, SP110, RBMS2, EPS8L2, ANGPTL2, PTGER4P2-CDK2AP2P2
